glutathione disulfide oxidoreductase activity
Nakaseomyces glabratus CBS 138, Gene Ontology annotations

Catalysis of the reaction: 2 glutathione + electron acceptor = glutathione disulfide + electron donor.

Identifier: GO:0015038
Synonyms: glutathione disulphide oxidoreductase activity
Parent terms: is a disulfide oxidoreductase activity
Aspect: molecular function
Evidence codes: IEA electronic annotation

Genes annotated directly (3):
- CAGL0K05813g: enables, IEA
- CAGL0M07271g: enables, IEA
- GRX4 (monothiol glutaredoxin GRX4): enables, IEA
